Organism: Rattus norvegicus
Source: Rat Genome Database disease ontology annotations
Evidence codes: ISO sequence orthology

Genes annotated directly (2):
- Tet2 (tet methylcytosine dioxygenase 2): ISO PMID:24218139
- Slc35a2 (solute carrier family 35 member A2): ISO from ClinVar PMID:25741868

Disease: Monocytosis
An abnormal increase in the number of monocytes in the circulating blood. [Merriam-Webster]
Identifier: DOID:9004473
Parent terms: is a Leukocytosis
